Organism: Homo sapiens
Source: Human Reference Atlas ASCT+B tables
Organ: allen brain
References: Bakken, Trygve E et al. 2021. “Comparative Cellular Analysis of Motor Cortex in Human, Marmoset and Mouse.” Nature 598 (7879): 111–19. https://doi.org/10.1038/s41586-021-03465-8.; https://doi.org/10.1038/s41586-021-03465-8

Gene markers (2):
- LOC101928114
- LOC105376372 (uncharacterized LOC105376372)

Cell type: Exc L5-6 FEZF2 LPO, allen brain
Located in: Primary motor cortex
